Compound: CHEMBL573935
Species: Homo sapiens
Database: DSigDB
Evidence: Therapeutic Target Database

Inhibitor (7):
MMP13, MMP2, MMP12, MMP14, MMP8, MMP9, MMP21
